Styrene
Homo sapiens, Harmonizome dataset CTD Gene-Chemical Interactions

A vinylarene that is benzene carrying a vinyl group. It has been isolated from the benzoin resin produced by Styrax species. (Chemical Entities of Biological Interest Ontology, CHEBI_27452)

Link: http://ctdbase.org/detail.go?type=chem&acc=D020058
Set type: chemical
Association: gene-chemical associations by manual literature curation
Measurement: association by literature curation

Genes (40):
ALAD, ALB, BAX, BCL2, BCL2L1, CASP8, CASP9, CAT, CCL2, CCR1, CXCL8, CYP1A1, CYP1A2, CYP2E1, EPHX1, FOS, GCLC, GSTM1, GSTP1, GSTT1, HPRT1, HSPA1A, IL1B, IL4, IL6,
JUN, KRAS, LCP2, NQO1, OGG1, POR, PTGS2, PTHLH, RAF1, TGFB2, TGFBR3, TNF, TNFSF10, XRCC1, XRCC3
